Gene set: embryonic pectoral fin morphogenesis (GO:0035118)
Species: Danio rerio
Database: FishEnrichr library GO Biological Process GeneRIF Predicted zscore
Set type: genes predicted for the term from their co-expression with genes already linked to it

Genes (105):
- fzd2 (frizzled class receptor 2)
- adgra2 (adhesion G protein-coupled receptor A2)
- efemp2a (EGF-like fibulin extracellular matrix protein 2a)
- hmcn2 (hemicentin 2)
- zeb1b (zinc finger E-box binding homeobox 1b)
- myo18ab (myosin XVIIIA b)
- dlx3b (distal-less homeobox 3b)
- lrp5 (low density lipoprotein receptor-related protein 5)
- meis1b (Meis homeobox 1 b)
- fbn3 (fibrillin 3)
- amotl2a (angiomotin like 2a)
- lum (lumican)
- col2a1b (collagen, type II, alpha 1b)
- acvrl1 (activin A receptor like type 1)
- myo1cb (myosin Ic, paralog b)
- sparc (secreted protein, acidic, cysteine-rich (osteonectin))
- kitlga (kit ligand a)
- vclb (vinculin b)
- boc (BOC cell adhesion associated, oncogene regulated)
- ednraa (endothelin receptor type Aa)
- ybx1 (Y box binding protein 1)
- fgfr2 (fibroblast growth factor receptor 2)
- ldb3a (LIM domain binding 3a)
- krt8 (keratin 8)
- tbx2b (T-box transcription factor 2b)
- pcdh18b (protocadherin 18b)
- hspg2 (heparan sulfate proteoglycan 2)
- nr2f1a (nuclear receptor subfamily 2, group F, member 1a)
- cdh2 (cadherin 2, type 1, N-cadherin (neuronal))
- sox9a (SRY-box transcription factor 9a)
- sulf1 (sulfatase 1)
- pdgfra (platelet-derived growth factor receptor, alpha polypeptide)
- akt2 (AKT serine/threonine kinase 2)
- gli2b (GLI family zinc finger 2b)
- col1a1b (collagen, type I, alpha 1b)
- foxc1a (forkhead box C1a)
- dlx1a (distal-less homeobox 1a)
- foxc1b (forkhead box C1b)
- inppl1a (inositol polyphosphate phosphatase like 1a)
- sox5 (SRY-box transcription factor 5)
- macf1a (microtubule actin crosslinking factor 1a)
- ltbp3 (latent transforming growth factor beta binding protein 3)
- hapln1a (hyaluronan and proteoglycan link protein 1a)
- ajuba (ajuba LIM protein)
- creb3l2 (cAMP responsive element binding protein 3 like 2)
- myo1ea (myosin IEa)
- foxi3a (forkhead box I3a)
- smad1 (SMAD family member 1)
- col4a6 (collagen, type IV, alpha 6)
- mmp14a (matrix metallopeptidase 14a (membrane-inserted))
- mmp11a (matrix metallopeptidase 11a)
- wnt5b (wingless-type MMTV integration site family, member 5b)
- vgll4b (vestigial-like family member 4b)
- lamb1a (laminin subunit beta 1a)
- mmp2 (matrix metallopeptidase 2)
- col4a5 (collagen type IV alpha 5 chain)
- net1 (neuroepithelial cell transforming 1)
- rab11a (RAB11a, member RAS oncogene family)
- col18a1a (collagen type XVIII alpha 1 chain a)
- ahr2 (aryl hydrocarbon receptor 2)
- col12a1b (collagen, type XII, alpha 1b)
- sfrp2 (secreted frizzled-related protein 2)
- barx1 (BARX homeobox 1)
- bmp2a (bone morphogenetic protein 2a)
- itga5 (integrin subunit alpha 5)
- pkd2 (polycystic kidney disease 2)
- rock2a (rho-associated, coiled-coil containing protein kinase 2a)
- fermt2 (FERM domain containing kindlin 2)
- jam3b (junctional adhesion molecule 3b)
- igf2b (insulin like growth factor 2b)
- atp1a1a.2 (ATPase Na+/K+ transporting subunit alpha 1a, tandem duplicate 2)
- col11a2 (collagen, type XI, alpha 2)
- cyp26b1 (cytochrome P450 family 26 subfamily B member 1)
- slit3 (slit homolog 3 (Drosophila))
- mmp14b (matrix metallopeptidase 14b (membrane-inserted))
- sdc2 (syndecan 2)
- cdon (cell adhesion associated, oncogene regulated)
- hoxb4a (homeobox B4a)
- plod1a (procollagen-lysine, 2-oxoglutarate 5-dioxygenase 1a)
- pdgfrb (platelet-derived growth factor receptor, beta polypeptide)
- fn1a (fibronectin 1a)
- yap1 (Yes1 associated transcriptional regulator)
- col12a1a (collagen, type XII, alpha 1a)
- dlx5a (distal-less homeobox 5a)
- erbb2 (erb-b2 receptor tyrosine kinase 2)
- itga8 (integrin subunit alpha 8)
- mdka (midkine a)
- prdm5 (PR domain containing 5)
- pax9 (paired box 9)
- myh10 (myosin, heavy chain 10, non-muscle)
- gpc4 (glypican 4)
- itgb1a (integrin subunit beta 1a)
- quob (quattro b)
- frem1b (Fras1 related extracellular matrix 1b)
- tfap2a (transcription factor AP-2 alpha)
- ppp2r3a (protein phosphatase 2, regulatory subunit B'', alpha)
- wls (Wnt ligand secretion mediator)
- gcm2 (GCM transcription factor 2)
- ctsk (cathepsin K)
- ackr3b (atypical chemokine receptor 3b)
- vwa2 (von Willebrand factor A domain containing 2)
- met (MET proto-oncogene, receptor tyrosine kinase)
- epha4a (eph receptor A4a)
- col1a1a (collagen, type I, alpha 1a)
- tbx1 (T-box transcription factor 1)
